Organism: Drosophila melanogaster
Source: FlyEnrichr library GO Molecular Function 2018
Set type: genes annotated to a Gene Ontology molecular function

Genes (16):
- Aprt (Adenine phosphoribosyltransferase)
- Arf4 (ADP ribosylation factor 4)
- Arf6 (ADP ribosylation factor 6)
- CG16758 (uncharacterized protein)
- CG18128 (uncharacterized protein)
- CG31115 (uncharacterized protein)
- kri (krishah)
- Mtap (Methylthioadenosine phosphorylase)
- Naprt (Nicotinate phosphoribosyltransferase)
- Parp1 (Poly-(ADP-ribose) polymerase 1)
- Prat (Phosphoribosylamidotransferase)
- r-l (rudimentary-like)
- shams (shams)
- Tgt (tRNA-guanine transglycosylase)
- Tnks (tankyrase)
- Xxylt (Xyloside xylosyltransferase)

Gene list: transferase activity, transferring pentosyl groups (GO:0016763)
